Gene list: Exudative Age-Related Macular Degeneration
Species: Homo sapiens
Database: Harmonizome dataset DisGeNET Gene-Disease Associations
Link: https://www.disgenet.org/browser/0/1/0/C0271084
Set type: disease
Association: gene-disease associations curated from genetic association studies
Measurement: genetic association by data aggregation from genome-wide association and other genetic association studies

Genes (148):
ABCA1, ABCA4, ABCG1, ACAD10, ACE, ALDH1A2, AMD1, ANGPT2, ANGPTL4, ANXA2, APOE, ARHGAP21, ARIH2, ARMS2, ARSF, AURKA, B3GLCT, BMP6, C10orf88, C2, C3, C9, CALCR, CALR, CCL2,
CCR2, CD36, CD93, CETP, CFB, CFH, CFHR5, CFI, CHI3L1, CIAO3, CNN2, COL1A2, COL4A3, COL8A1, CRP, CRYAB, CSF1R, CST3, CTNNB1, CX3CR1, CXCL8, CYP21A2, DDIT4, DKK1, EGF,
EGLN1, ELN, ELOVL4, EPO, EXOC3L2, EXOC5, FGD6, FGF21, FLT1, FPR1, FSHR, FUT6, FZD4, GDF6, GPX3, GREM1, GSTK1, GSTM1, GSTM2, GSTP1, GSTT1, GSTZ1, HPGDS, HTRA1, IFNG,
IGF1, IGFN1, IL1B, IL6, ITGAM, KCNT2, KDR, LHFPL6, LIPC, MARK4, MASP2, MCAM, MMP1, MMP7, MMP9, MTHFR, NAT2, NCAM1, NELFE, NOS3, NPLOC4, NR3C2, NRP1, PAEP, PBX2,
PGF, PILRA, PLA2G12A, PLEK, PLEKHA1, PLXNA2, PNPLA2, PON1, PPARA, PPARG, PSMD4, PTN, RAC1, RAD51B, RDH5, RORA, SERPINF1, SERPING1, SKIC2, SLC16A8, SLC44A4, SLC6A8, SLCO1B1, SLCO6A1, SMAD4,
SOD2, SRPK2, SRSF1, SYN3, TEK, TGFB1, TGFB2, THY1, TIMP3, TLR3, TMEM97, TNF, TNR, TOMM40, TRPM3, UNC93B1, VEGFA, VEGFB, VLDLR, VPS51, VWF, WHR1, ZFP36
